TAX1BP1 (Homo sapiens): relations recorded in curated interaction databases

TAX1BP1 interacts with ABCB7 (BioGRID) [PMID 33545068]; ACAT1 (BioGRID) [PMID 33545068]; AGO1 (BioGRID) [PMID 25595906]; AIP (BioGRID) [PMID 33545068]; AKAP13 (BioGRID) [PMID 33545068]; ALG6 (BioGRID) [PMID 33961781]; ANLN (BioGRID) [PMID 33545068]; AP3M1 (BioGRID) [PMID 33545068]; APC (BioGRID) [PMID 33545068]; APEH (BioGRID) [PMID 33545068]; APEX1 (BioGRID) [PMID 28986522, 33545068]; AR (BioGRID) [PMID 32814769]; ARHGAP1 (BioGRID/HPRD) [PMID 14697242, 33545068]; ARK2N (IntAct/BioGRID) [PMID 32296183]; ARPC1A (BioGRID) [PMID 33545068]; ARPC5 (BioGRID) [PMID 33545068]; ATP5PD (BioGRID) [PMID 33545068]; AURKB (BioGRID) [PMID 33545068]; AZI2 (BioGRID) [PMID 30459273]; BIRC2 (IntAct/BioGRID) [PMID 30561431]; BPTF (BioGRID) [PMID 33545068]; BRAT1 (BioGRID) [PMID 33545068]; BRD4 (IntAct) [PMID 22761572]; BTF3 (BioGRID) [PMID 33644029]; C11orf98 (BioGRID) [PMID 33545068].
TAX1BP1 interacts with C19orf53 (BioGRID) [PMID 33545068]; CALCOCO2 (BioGRID) [PMID 17635994, 29146913, 33545068]; CAPZA1 (BioGRID) [PMID 35831314]; CAVIN1 (BioGRID) [PMID 33545068]; CBX3 (BioGRID) [PMID 33545068]; CBX8 (IntAct/BioGRID) [PMID 32296183]; CCDC85A (BioGRID) [PMID 33961781]; CCDC86 (BioGRID) [PMID 33545068]; CCNF (BioGRID) [PMID 33729478]; CCNQ (BioGRID) [PMID 26186194]; CCT8 (BioGRID) [PMID 33545068]; CDC42BPB (BioGRID) [PMID 33545068]; CFTR (IntAct/BioGRID) [PMID 26618866, 36012204]; CGAS (BioGRID) [PMID 30471916]; CHERP (BioGRID) [PMID 33545068]; CHMP1A (BioGRID) [PMID 33545068]; CHUK (IntAct) [PMID 21765415]; CISD2 (BioGRID) [PMID 33545068]; CLEC4E (BioGRID) [PMID 34709727]; CLTA (BioGRID) [PMID 33545068]; CMSS1 (BioGRID) [PMID 33545068]; CNN2 (BioGRID) [PMID 33545068]; CNOT3 (BioGRID) [PMID 33545068]; COG7 (IntAct/BioGRID) [PMID 25416956, 26871637, 31515488, 32296183]; COL12A1 (BioGRID) [PMID 33545068].
TAX1BP1 interacts with COP1 (IntAct/BioGRID) [PMID 28514442, 33961781, 37689310]; CPSF3 (BioGRID) [PMID 33545068]; CPT1A (BioGRID) [PMID 33545068]; CSDE1 (BioGRID) [PMID 33545068]; CSNK1D (BioGRID) [PMID 33545068]; CSNK2A2 (BioGRID) [PMID 33545068]; CTNNB1 (BioGRID) [PMID 27684187]; CUL2 (BioGRID) [PMID 33545068]; CUL3 (BioGRID) [PMID 35563538]; CWF19L2 (IntAct/BioGRID) [PMID 25416956]; CXXC1 (IntAct/BioGRID) [PMID 25416956, 32296183]; DAXX (IntAct/BioGRID) [PMID 32296183]; DAZAP2 (IntAct/BioGRID) [PMID 25416956, 32296183]; DEK (BioGRID) [PMID 33545068]; DLST (IntAct/BioGRID) [PMID 29128334]; DNAJB4 (BioGRID) [PMID 33545068]; DNAJC11 (IntAct/BioGRID) [PMID 28514442]; DNAJC13 (BioGRID) [PMID 33545068]; DSTN (IntAct/BioGRID) [PMID 25416956, 32296183]; DUSP3 (BioGRID) [PMID 33545068]; DYNLL2 (BioGRID) [PMID 33961781]; EEF1E1 (BioGRID) [PMID 33545068]; ELAC2 (BioGRID) [PMID 33545068]; EMILIN1 (IntAct/BioGRID) [PMID 25416956, 28514442, 32296183, 33961781]; ENTREP1 (IntAct/BioGRID) [PMID 25416956].
TAX1BP1 interacts with ENTREP3 (BioGRID) [PMID 33961781]; EPB41L2 (BioGRID) [PMID 33545068]; ERGIC2 (BioGRID) [PMID 33545068]; ERLIN2 (BioGRID) [PMID 33545068]; ESYT1 (BioGRID) [PMID 33545068]; FADS1 (BioGRID) [PMID 33545068]; FADS3 (BioGRID) [PMID 33545068]; FAM161A (IntAct/BioGRID) [PMID 32296183]; FAM168A (IntAct/BioGRID) [PMID 25416956, 32296183]; FAM90A1 (IntAct/BioGRID) [PMID 32296183]; FASN (BioGRID) [PMID 33545068]; FGF2 (BioGRID) [PMID 33545068]; FHL2 (BioGRID) [PMID 33545068]; FHL5 (IntAct/BioGRID) [PMID 26186194, 28514442, 33961781]; FKBP10 (BioGRID) [PMID 33545068]; FOXC2 (IntAct/BioGRID) [PMID 25416956]; FTH1 (BioGRID) [PMID 33545068]; FTL (BioGRID) [PMID 33545068]; FYN (BioGRID) [PMID 33545068]; GABARAP (BioGRID) [PMID 23209807]; GABARAPL1 (IntAct/BioGRID) [PMID 26451915, 31723608, 32296183]; GABARAPL2 (IntAct/BioGRID) [PMID 26451915, 32296183, 33545068]; GABRR1 (BioGRID) [PMID 16999686]; GARS1 (BioGRID) [PMID 33545068]; GATM (BioGRID) [PMID 33545068].
TAX1BP1 interacts with GDA (BioGRID) [PMID 33545068]; GEMIN2 (BioGRID) [PMID 33545068]; GET4 (BioGRID) [PMID 33961781]; GLG1 (BioGRID) [PMID 33545068]; GLMN (BioGRID) [PMID 33545068]; GMFB (BioGRID) [PMID 33545068]; GNAS (BioGRID) [PMID 33545068]; GOSR2 (BioGRID) [PMID 33545068]; GPATCH4 (BioGRID) [PMID 33545068]; GPC1 (BioGRID) [PMID 33545068]; GRIN3B (BioGRID) [PMID 33961781]; GRN (IntAct) [PMID 32814053]; HADHB (BioGRID) [PMID 33545068]; HCCS (BioGRID) [PMID 33545068]; HDAC1 (BioGRID) [PMID 33545068]; HDLBP (BioGRID) [PMID 36244648]; HELLS (BioGRID) [PMID 33545068]; HLA-A (BioGRID) [PMID 33545068]; HMGA1 (BioGRID) [PMID 33545068]; HMGB1 (BioGRID) [PMID 33545068]; HNF4A (BIND) [PMID 14988562]; HNRNPA3 (BioGRID) [PMID 33545068]; HNRNPD (IntAct/BioGRID) [PMID 26496610]; HSD17B12 (BioGRID) [PMID 33545068]; HSD17B3 (BioGRID) [PMID 26186194].
TAX1BP1 interacts with HSD17B8 (BioGRID) [PMID 33545068]; HSPA8 (BioGRID) [PMID 33545068]; HSPE1 (BioGRID) [PMID 33545068]; IFIH1 (IntAct) [PMID 29251827]; IGFN1 (IntAct/BioGRID) [PMID 32296183]; IKBKB (BioGRID) [PMID 33545068]; IKBKE (BioGRID) [PMID 21885437]; IKBKG (BioGRID) [PMID 21988832]; IQCF2 (BioGRID) [PMID 33961781]; ITCH (BioGRID) [PMID 18246070, 33545068]; KANK2 (IntAct/BioGRID) [PMID 32296183]; KAT5 (IntAct/BioGRID) [PMID 32296183]; KDELR1 (IntAct/BioGRID) [PMID 28514442, 33961781]; KEAP1 (BioGRID) [PMID 33545068]; KIDINS220 (BioGRID) [PMID 33545068]; KIF23 (BioGRID) [PMID 33545068]; KIF5B (IntAct/BioGRID) [PMID 25416956]; KXD1 (BioGRID) [PMID 33961781]; L3MBTL2 (IntAct/BioGRID) [PMID 32296183]; LAMA5 (BioGRID) [PMID 33545068]; LARP1 (BioGRID) [PMID 33545068]; LDLRAD4 (IntAct/BioGRID) [PMID 26186194, 28514442, 33961781]; LGALS8 (IntAct/BioGRID) [PMID 25416956, 26186194, 27693506, 28514442, 29892012, 32296183 and 2 more]; LITAF (IntAct/BioGRID) [PMID 32296183]; LMO3 (IntAct/BioGRID) [PMID 25416956].
TAX1BP1 interacts with LNX1 (IntAct/BioGRID) [PMID 32296183]; LPL (BioGRID) [PMID 33545068]; LRATD2 (IntAct/BioGRID) [PMID 32296183]; LRRC73 (BioGRID) [PMID 33961781]; LRWD1 (BioGRID) [PMID 33545068]; LYPLAL1 (BioGRID) [PMID 33545068]; MAP1LC3B (BioGRID) [PMID 23209807, 26451915, 33545068]; MAP1LC3C (IntAct/BioGRID) [PMID 23209807, 26451915, 32296183]; MAP7 (BioGRID) [PMID 33545068]; MAPKAPK3 (BioGRID) [PMID 33545068]; MARCKS (BioGRID) [PMID 33545068]; MAVS (BioGRID) [PMID 27736772]; MAZ (BioGRID) [PMID 33545068]; MDC1 (BioGRID) [PMID 33545068]; MED4 (IntAct/BioGRID) [PMID 25281560, 33961781]; MELK (BioGRID) [PMID 33545068]; MFF (BioGRID) [PMID 31723608]; MIA3 (BioGRID) [PMID 33545068]; MIB1 (BioGRID) [PMID 31462741]; MPST (BioGRID) [PMID 33545068]; MRPL11 (IntAct/BioGRID) [PMID 25416956, 32296183]; MRPL12 (BioGRID) [PMID 33545068]; MRPL40 (BioGRID) [PMID 33545068]; MRPL53 (IntAct/BioGRID) [PMID 25416956]; MYO6 (BioGRID) [PMID 17635994, 26451915, 26971995, 29940186, 31371777].
TAX1BP1 interacts with NADK2 (BioGRID) [PMID 33545068]; NBN (BioGRID) [PMID 35831314]; NBR1 (BioGRID) [PMID 31723608, 33226137, 33545068]; NCOA4 (BioGRID) [PMID 28877469, 33545068]; NDUFA10 (BioGRID) [PMID 33545068]; NMRK1 (IntAct/BioGRID) [PMID 25416956, 32296183]; NOTCH2 (BioGRID) [PMID 33545068]; NRSN1 (BioGRID) [PMID 33961781]; NSD3 (BioGRID) [PMID 33545068]; NSDHL (BioGRID) [PMID 33545068]; NSUN5 (BioGRID) [PMID 33545068]; NTAQ1 (IntAct/BioGRID) [PMID 32296183]; NTRK1 (BioGRID) [PMID 25921289]; NUMA1 (BioGRID) [PMID 33545068]; NUP214 (BioGRID) [PMID 33545068]; OPTN (BioGRID) [PMID 19609363, 33545068]; OR2G6 (BioGRID) [PMID 33961781]; OR5M3 (BioGRID) [PMID 33961781]; ORC5 (BioGRID) [PMID 21988832]; OSGEP (BioGRID) [PMID 33545068]; OTUD7B (BioGRID) [PMID 32311491]; PARN (BioGRID) [PMID 33545068]; PCLAF (BioGRID) [PMID 33545068]; PCM1 (BioGRID) [PMID 33545068]; PDCD2L (BioGRID) [PMID 33545068].
TAX1BP1 interacts with PDE3A (BioGRID) [PMID 33545068]; PDXDC1 (BioGRID) [PMID 33545068]; PDXK (BioGRID) [PMID 33545068]; PEG10 (BioGRID) [PMID 33545068]; PHF5A (BioGRID) [PMID 33545068]; PIBF1 (BioGRID) [PMID 32296183]; PIGT (BioGRID) [PMID 33545068]; PLEKHA2 (BioGRID) [PMID 33545068]; PLEKHB2 (IntAct/BioGRID) [PMID 32296183]; PLEKHN1 (IntAct/BioGRID) [PMID 25416956, 31515488, 32296183]; PLPP4 (BioGRID) [PMID 33961781]; POLA2 (BioGRID) [PMID 33545068]; POLR1C (IntAct/BioGRID) [PMID 32296183]; POLRMT (BioGRID) [PMID 33545068]; PPA2 (BioGRID) [PMID 33545068]; PPP2R5A (BioGRID) [PMID 33545068]; PRKAR2A (BioGRID) [PMID 33545068]; PRKN (BioGRID) [PMID 23503661, 31723608]; PRPF38B (BioGRID) [PMID 33545068]; PRRC2B (BioGRID) [PMID 33545068]; PRRC2C (BioGRID) [PMID 33545068]; PSMD6 (BioGRID) [PMID 33545068]; RAB11FIP1 (BioGRID) [PMID 33545068]; RAB18 (IntAct/BioGRID) [PMID 25416956]; RAB5C (BioGRID) [PMID 33545068].
TAX1BP1 interacts with RAB7A (BioGRID) [PMID 33545068]; RABGEF1 (IntAct/BioGRID) [PMID 28514442, 33961781]; RAD18 (IntAct/BioGRID) [PMID 25416956, 32296183]; RAD23B (IntAct/BioGRID) [PMID 32296183]; RAD54L2 (BioGRID) [PMID 21516116]; RAF1 (BioGRID) [PMID 36244648]; RALBP1 (IntAct) [PMID 17703191, 18239685]; RAP1A (BioGRID) [PMID 33545068]; RARS1 (BioGRID) [PMID 35831314]; RB1CC1 (BioGRID) [PMID 30853402, 34226595]; REEP4 (IntAct/BioGRID) [PMID 26186194, 28514442, 33961781]; RELB (BioGRID) [PMID 33545068]; RET (BioGRID) [PMID 33545068]; RIMOC1 (BioGRID) [PMID 33545068]; RIOK2 (BioGRID) [PMID 33545068]; RIPK1 (BioGRID/HPRD) [PMID 18246070, 19131965]; RMDN3 (BioGRID) [PMID 31723608]; RNF11 (BIND/IntAct/BioGRID/HPRD) [PMID 15231748, 19131965]; RNF115 (IntAct/BioGRID) [PMID 28514442, 33961781]; RNF126 (IntAct/BioGRID) [PMID 26186194, 28514442, 33961781]; RNF26 (BioGRID) [PMID 27368102]; RNF6 (BioGRID) [PMID 27684187]; RP9 (BioGRID) [PMID 33545068]; RPA1 (BioGRID) [PMID 33545068]; RPL13A (BioGRID) [PMID 33545068].
TAX1BP1 interacts with RPL23 (BioGRID) [PMID 33545068]; RPL4 (BioGRID) [PMID 33545068]; RPL7A (BioGRID) [PMID 33545068]; RPS12 (BioGRID) [PMID 33545068]; RPS16 (BioGRID) [PMID 33545068]; RPS27A (BioGRID) [PMID 32296183, 33545068]; RPS28 (BioGRID) [PMID 33545068]; RPSA (BioGRID) [PMID 33545068]; RTN3 (BioGRID) [PMID 33545068]; SACM1L (BioGRID) [PMID 33545068]; SCAMP3 (BioGRID) [PMID 33545068]; SCNM1 (IntAct/BioGRID) [PMID 32296183]; SDC2 (BioGRID) [PMID 33545068]; SDC4 (BioGRID) [PMID 33545068]; SEC22B (BioGRID) [PMID 31723608]; SEC24D (BioGRID) [PMID 33545068]; SEC62 (BioGRID) [PMID 33545068]; SERPINB1 (BioGRID) [PMID 33545068]; SH3GLB1 (IntAct/BioGRID) [PMID 23414517]; SLC22A23 (IntAct/BioGRID) [PMID 28514442, 33961781]; SLC5A12 (IntAct/BioGRID) [PMID 28514442]; SLTM (BioGRID) [PMID 33545068]; SNX1 (BioGRID) [PMID 33545068]; SPSB4 (BioGRID) [PMID 33961781]; SQSTM1 (BioGRID) [PMID 28820283, 31723608, 33545068].
TAX1BP1 interacts with SRP68 (BioGRID) [PMID 33545068]; SSX2 (IntAct/BioGRID) [PMID 25416956]; SSX2B (IntAct/BioGRID) [PMID 25416956]; STARD13 (BIND/IntAct/BioGRID/HPRD) [PMID 14697242]; STK25 (BioGRID) [PMID 33545068]; SWAP70 (BioGRID) [PMID 33545068]; TAPBP (BioGRID) [PMID 33545068]; TBC1D15 (IntAct/BioGRID) [PMID 32296183, 33545068]; TBC1D17 (IntAct/BioGRID/HPRD) [PMID 16169070]; TBC1D4 (BioGRID) [PMID 33545068]; TBK1 (BioGRID) [PMID 21885437, 28877469, 31723608]; TCAF1 (IntAct/BioGRID) [PMID 32296183]; TCEA2 (IntAct/BioGRID) [PMID 25416956]; TCEAL4 (BioGRID) [PMID 35831314]; TCL1A (IntAct/BioGRID) [PMID 32296183]; THEM6 (BioGRID) [PMID 33545068]; TLCD5 (BioGRID) [PMID 33961781]; TM9SF2 (BioGRID) [PMID 33545068]; TMEM31 (BioGRID) [PMID 33961781]; TNFAIP3 (IntAct/BioGRID/HPRD) [PMID 10435631, 11389905, 23018911, 28514442, 30561431, 32296183 and 2 more]; TNIP1 (IntAct/BioGRID) [PMID 21885437, 25416956, 30561431, 32296183, 33545068, 36898370]; TNIP3 (IntAct/BioGRID) [PMID 25416956, 31515488, 32296183]; TNKS2 (IntAct) [PMID 12080061]; TOLLIP (BioGRID) [PMID 33545068]; TOM1 (BioGRID) [PMID 31371777].
TAX1BP1 interacts with TOP1 (BioGRID) [PMID 33545068]; TRAF3 (BioGRID) [PMID 21885437, 33545068]; TRAF4 (IntAct/BioGRID) [PMID 32296183]; TRAF6 (IntAct/BioGRID/HPRD) [PMID 10920205, 17703191, 18239685, 21988832]; TRAPPC6A (IntAct/BioGRID) [PMID 32296183]; TRIM14 (BioGRID) [PMID 29053956]; TRIM21 (BioGRID) [PMID 36692217]; TRIM45 (IntAct/BioGRID) [PMID 32296183]; TRIM67 (BioGRID) [PMID 36215168]; TRIP12 (BioGRID) [PMID 33545068]; TRMT1L (BioGRID) [PMID 33545068]; TSEN2 (IntAct/BioGRID) [PMID 32296183]; TSG101 (IntAct/BioGRID) [PMID 25416956, 32296183]; TSHZ3 (IntAct/BioGRID) [PMID 25416956]; TTK (BioGRID) [PMID 33545068]; UBA52 (IntAct/BioGRID) [PMID 32296183]; UBASH3A (IntAct/BioGRID) [PMID 32296183]; UBB (IntAct/BioGRID) [PMID 32296183]; UBC (IntAct/BioGRID) [PMID 18239685, 19285159, 26451915, 28190767, 29398621, 29940186 and 2 more]; UBE2A (IntAct/BioGRID) [PMID 26496610]; UBE2L6 (BioGRID) [PMID 33545068]; UBQLN2 (BioGRID) [PMID 33277362]; UBTFL1 (IntAct/BioGRID) [PMID 32296183]; UPF1 (BioGRID) [PMID 35831314]; UQCR10 (BioGRID) [PMID 33545068].
TAX1BP1 interacts with URB2 (BioGRID) [PMID 33545068]; USP2 (IntAct/BioGRID) [PMID 32296183]; VCP (BioGRID) [PMID 23383273]; YTHDF3 (BioGRID) [PMID 33545068]; YWHAZ (BioGRID) [PMID 33545068]; ZNF446 (IntAct/BioGRID) [PMID 32296183].